Compound: ABT-518
Species: Homo sapiens
Database: Probes & Drugs

Targets (7):
- MMP1 (matrix metallopeptidase 1): biochemical pActivity 5.05
- MMP13 (matrix metallopeptidase 13): biochemical pActivity 8.48
- MMP2 (matrix metallopeptidase 2): biochemical pActivity 9.11
- MMP3 (matrix metallopeptidase 3): biochemical pActivity 7.92
- MMP7 (matrix metallopeptidase 7): biochemical pActivity 4.96
- MMP8 (matrix metallopeptidase 8): biochemical pActivity 8.3
- MMP9 (matrix metallopeptidase 9): biochemical pActivity 9.3
